Gene set: emphysema
Species: Homo sapiens
Database: Harmonizome dataset HPO Gene-Disease Associations
Description: A subcategory of chronic obstructive pulmonary disease (COPD). It occurs in people who smoke and suffer from chronic bronchitis. It is characterized by inflation of the alveoli, alveolar wall damage, and reduction in the number of alveoli, resulting in difficulty breathing. (Experimental Factor Ontology, EFO_0000464)
Link: http://compbio.charite.de/hpoweb/showterm?id=HP:0002097
Set type: phenotype
Association: gene-phenotype associations by mapping disease genes to disease phenotypes
Measurement: association by data aggregation

Genes (30):
- TAP1 (transporter 1, ATP binding cassette subfamily B member)
- TAP2 (transporter 2, ATP binding cassette subfamily B member)
- FLCN (folliculin)
- SERPINA1 (serpin family A member 1)
- EFEMP2 (EGF-like fibulin extracellular matrix protein 2)
- DNASE1L3 (deoxyribonuclease 1L3)
- CDT1 (chromatin licensing and DNA replication factor 1)
- FBLN5 (fibulin 5)
- EVC (EvC ciliary complex subunit 1)
- TAPBP (TAP binding protein)
- GLA (galactosidase alpha)
- MS4A1 (membrane spanning 4-domains A1)
- EVC2 (EvC ciliary complex subunit 2)
- CD81 (CD81 molecule)
- TSC2 (TSC complex subunit 2)
- LRBA (LPS responsive beige-like anchor protein)
- PRKCD (protein kinase C delta)
- LTBP4 (latent transforming growth factor beta binding protein 4)
- SPINK5 (serine peptidase inhibitor Kazal type 5)
- TNFRSF13C (TNF receptor superfamily member 13C)
- TNFSF12 (TNF superfamily member 12)
- TGFB2 (transforming growth factor beta 2)
- CD19 (CD19 molecule)
- ICOS (inducible T cell costimulator)
- ELN (elastin)
- NFKB2 (nuclear factor kappa B subunit 2)
- CR2 (complement C3d receptor 2)
- TNFRSF13B (TNF receptor superfamily member 13B)
- TSC1 (TSC complex subunit 1)
- FBN1 (fibrillin 1)
